Organism: Homo sapiens
Source: Gene Ontology annotations
Aspect: molecular function
Evidence codes: IBA biological aspect of ancestor; IDA direct assay; IEA electronic annotation

Genes annotated directly (1):
- AGMAT (agmatinase (putative)): enables, IDA PMID:36543883; IEA; IBA

GO term: guanidinobutyrase activity
Catalysis of the reaction: 4-guanidinobutanoate + H2O = 4-aminobutanoate + urea.
Identifier: GO:0047971
Parent terms: is a hydrolase activity, acting on carbon-nitrogen (but not peptide) bonds, in linear amidines
